PI3K/MTOR KINASE INHIBITOR PF-04691502
Homo sapiens, DGIdb

Targets (4):
- PIK3CA (phosphatidylinositol-4,5-bisphosphate 3-kinase catalytic subunit alpha): inhibitor; ClearityFoundationClinicalTrial
- PIK3CG (phosphatidylinositol-4,5-bisphosphate 3-kinase catalytic subunit gamma): inhibitor; ClearityFoundationClinicalTrial
- PIK3CB (phosphatidylinositol-4,5-bisphosphate 3-kinase catalytic subunit beta): inhibitor; ClearityFoundationClinicalTrial
- PIK3CD (phosphatidylinositol-4,5-bisphosphate 3-kinase catalytic subunit delta): inhibitor; ClearityFoundationClinicalTrial
